lipase activity
Sus scrofa, Gene Ontology annotations

Catalysis of the hydrolysis of a lipid.

Identifier: GO:0016298
Parent terms: is a hydrolase activity, acting on ester bonds
Child terms with annotated genes: sterol ester esterase activity (5); triacylglycerol lipase activity (19); monoacylglycerol lipase activity (13); galactolipase activity (1); diacylglycerol lipase activity (5); phospholipase activity (96)
Aspect: molecular function
Evidence codes: IBA biological aspect of ancestor; IEA electronic annotation

Genes annotated directly: enables, IEA (16):
- ABHD11 (abhydrolase domain containing 11)
- LDAH (lipid droplet associated hydrolase)
- LIPC (lipase C, hepatic type)
- LIPE (lipase E, hormone sensitive type)
- LIPG (lipase G, endothelial type)
- LIPH (lipase H)
- LIPI (lipase I)
- LPL (lipoprotein lipase)
- NOTUM (notum, palmitoleoyl-protein carboxylesterase)
- PLA1A (phospholipase A1 member A)
- PLB1 (phospholipase B1)
- PLCG2 (phospholipase C gamma 2)
- PNLIP (pancreatic lipase)
- PNLIPRP1 (pancreatic lipase related protein 1)
- PNLIPRP2 (pancreatic lipase related protein 2)
- PNLIPRP3 (pancreatic lipase related protein 3)

Genes annotated directly: enables, IBA (4):
- LIPM (lipase family member M)
- FAM135B (family with sequence similarity 135 member B)
- FAM135A (family with sequence similarity 135 member A)
- LIPN (lipase family member N)

Further genes annotated to more specific terms (96):
PNPLA2 ABHD5 DDHD2 SMPDL3A SMPDL3B SGMS1 PLAAT3 ABHD3 PLCB4 LYPLA2 PLCD1 PLA2G2A PLA2G4A PLCZ ABHD8 CES1 P04416 PLCB3 PLD1 PLA2G5 ABHD16A PLCB2 ABHD12B DDHD1 PLCL2
PROCA1 CDT1 GDPD3 PLBD2 PLCH2 PNPLA6 LOC100623616 ENPP2 PLAAT1 PLA2G4B ABHD6 ABHD2 PLA2G1B PLCD3 PLA2G4D DAGLA PRDX6 SMPD4 GDPD5 SMPD3 OC90 PLA2G15 PLA2G2C CCR1 ABHD1
A0A5G2R3N8 DAGLB FAAH PLCE1 PLCL1 PLA2G2E NAPEPLD PLA2G2F LIPA MGLL PLCH1 SEC23IP GDE1 PNPLA3 PLCD4 ENPP7 PLA2G6 SMPD2 CEL PLA2G10 PLA2G12B GPLD1 PLBD1 PLCB1 LCAT
PLD2 ABHD12 PLCG1 PLA2G4F PLCZ1 GDPD1 PLA2G3 PLD6 SMPD1 SMPD5 PNPLA8 PNPLA7 ABHD16B PNPLA4 ABHD15 PLA2G4E PLA2G2D GDPD2 PLAAT5 PLA2G12A LYPLA1
